Gene set: MSH6
Species: Homo sapiens
Database: Harmonizome dataset Pathway Commons Protein-Protein Interactions
Description: mutS homolog 6. This gene encodes a member of the DNA mismatch repair MutS family. In E. coli, the MutS protein helps in the recognition of mismatched nucleotides prior to their repair. A highly conserved region of approximately 150 aa, called the Walker-A adenine nucleotide binding motif, exists in MutS homologs. The encoded protein heterodimerizes with MSH2 to form a mismatch recognition complex that functions as a bidirectional molecular switch that exchanges ADP and ATP as DNA mismatches are bound and dissociated. Mutations in this gene may be associated with hereditary nonpolyposis colon cancer, colorectal cancer, and endometrial cancer. Transcripts variants encoding different isoforms have been described. [provided by RefSeq, Jul 2013] (NCBI Entrez Gene Database, 2956)
Link: http://www.ncbi.nlm.nih.gov/gene/2956
Set type: interacting protein
Association: protein-protein associations from low-throughput or high-throughput protein-protein interaction data
Measurement: association by data aggregation

Genes (1805):
ZFR, EIF4ENIF1, TFPI, KNL1, LRRC47, CREBBP, SACS, NCOR1, SARS1, SRPK1, TTN, PRKCI, BYSL, MARS1, GABARAPL2, RAD51, TTF2, TBL2, CSE1L, SNRPD1, DNAJA2, LDLRAP1, ENO1, MELK, RPP30,
VCP, HSDL2, RPL26, EIF6, SPEN, FOXK1, NR2C2, RPS29, RBM4, EIF4B, FUS, RPL6, RFC5, PHIP, RBBP5, SRSF7, CKAP4, ACOX1, DIS3L2, RNF2, EIF2S3, ANXA11, EEFSEC, TMEM160, RFC3,
ZNF510, DDX41, TOP1, ATRX, ENAH, TECR, SRRM2, SMARCA4, CHEK1, ELF1, ULK3, RANBP2, PRP4K, HACL2, UBAP2L, SNRPB2, HSP90AA2P, GLA, MAIP1, DDX27, SMARCE1, SHOC2, TUBB2A, LRRC40, STRBP,
SMC4, PRKAR2A, RUVBL1, NDUFA10, SNRPC, DYNLL1, ATIC, MTHFD1, YWHAQ, HSPA1L, PSMD11, DOCK2, RRP36, UBR5, SLC25A5, SRSF9, NBN, CNN3, RPL7A, POLR2E, RNF17, DNAJC13, DTL, HADHB, STAG1,
MSH2, PUF60, DCTN2, ABCF3, LUC7L2, GTF3C2, GNA14, ZRANB2, S100A9, SPTAN1, GIPC1, NEDD4, TRA2A, PARP1, LSM3, LBR, PSMD1, MED12L, RPLP2, STT3A, RCN2, UPF2, LARS1, TAF12, KRT80,
SHC1, MYO1C, RNPC3, YLPM1, ATR, RNH1, KRT18, ACTBL2, MRE11, PATZ1, EEF1D, ATP2A2, DOCK7, SLC25A4, ADD3, KIF2C, PTBP3, MSI2, SSB, SNW1, CSNK1A1, AP3B1, PDIA6, HASPIN, RPL8,
C18orf32, TIAL1, RPL7L1, ETV5, ADGRV1, APOBEC3B, HNRNPL, TMED10, MIF, SCYL2, AQR, HSPA5, NAP1L1, HAUS7, DICER1, BANF1, DOCK1, TRUB1, RAN, SMARCC1, ERCC6L, RPL23, ATG2B, ZNF148, ETF1,
IPO7, ALDH3A2, AP2M1, XPO5, ADGRF5, MED9, MRPS2, S100A8, TMPO, RCN1, NOP58, RPS25, WDR36, WDR77, MATR3, SEC24C, PCMT1, RPL13A, IMMT, SMC2, ANLN, USP39, MCM3, ABCF1, UBA52,
KIF4A, IQGAP1, TUBA1B, INTS5, BAZ1B, FXR1, AFG2A, GPC4, PPP6R3, RPA3, POLR1C, PTBP1, UBC, LYAR, RTCB, WRNIP1, UHRF1, PPP1CA, SUGT1, ZNF121, PRKAG2, EEF1A2, H3C2, RPS17, UBL4A,
CLASP1, SRP54, METTL17, GRB2, CLASP2, HEXIM1, SRSF1, GSK3B, ERH, NDC80, HBS1L, PEF1, UMPS, SACK1H, TCP1, PRKCA, SLX4, DDX47, ALB, GABARAP, SLC25A11, GNB3, POLR2H, RPL27, ELF2,
RPL10L, EIF2B4, ESR1, ETFA, HNRNPM, SNRPA1, ATP1A2, RPL3, ORC3, STK24, MED21, DPM1, EEF1G, RRP1, MRPS14, RPSA, MAT2A, RPS19, HADHA, THOC6, STAT3, RPS6, DIS3, MTHFD1L, CCDC77,
UTP4, RPL10, SMARCC2, H1-4, SEC61A1, CHAF1A, HERC1, NUDC, CYP2C8, HEXIM2, RPS4X, BTAF1, PPT1, TCF20, NDUFA8, TUBA4A, PDF, RASSF1, KRT7, LIMA1, FLNC, CROCC, HNRNPF, MED29, FASTKD2,
SPTLC1, KRT6B, BCLAF1, LIG3, PRPF19, RBM34, SLC25A6, DEPDC7, RAD21, PSMD8, RFX5, HSD17B4, UBE2L3, KCNAB2, RPL11, KLF16, CDK12, SRP14, CCT3, AMPD1, WDFY3, MORF4L2, MED19, FAF1, EEF1B2,
HJURP, KRT2, HMMR, PRDX4, FIP1L1, UNC45A, EZR, LYZ, EHHADH, CHLSN, RBM22, MAP4, MTREX, RPS27, ZNF300, RBM28, SUGP2, HMGA2, SET, RFX1, MYCBP2, DDX17, ATP6V1B2, MORF4L1, TGM3,
CIRBP, PSPC1, HNRNPH2, RUNX1, ATAD3A, ASPH, NASP, NIBAN2, PARP4, MICU1, GCFC2, ATP1A1, PPIA, AURKA, HSP90AB1, MAGED2, KRT16, POLR3H, NDUFS2, ATG4A, KRT78, L3MBTL3, AP1B1, EXOSC4, NCAPG,
SMPD4, GLUD1, SLC16A3, ATG7, PRKAA2, GPD2, SRSF10, KRT1, DDX5, EPRS1, HNRNPR, PRPF3, EIF3A, CAT, RPL18A, AIMP2, PTBP2, GTF3C3, NPLOC4, SF3A2, HUWE1, POLD1, TSR1, GRSF1, SEC16A,
TFRC, POLR2A, SCRIB, STK4, PEG10, SETX, RBM10, PURA, ILK, LLGL1, YBX2, GAK, AGPS, STAB1, CEBPZ, RAD18, HELLS, ITPK1, IKZF1, NELFB, GATAD2B, NARF, SNAPC4, RB1, HSPA8,
KRT9, DBR1, BCR, HNRNPA0, PPA1, POLR1A, CNOT3, NCOA7, SUMO1, MYL6, MAP1S, DDX21, RBM45, MYO15B, POLK, MSH3, TRIM28, EIF5A, GPC6, ACIN1, ACTB, GPS2, NF1, DYNLL2, NOP9,
OAT, SNRPD2, IQSEC1, RPN1, MRPS11, PPIH, FBXO25, TSLIG2, COPE, RACGAP1, MED22, ARGLU1, HNRNPCL1, PNKP, FANCI, ARID1A, FN1, UTP14A, ATG4B, SUPV3L1, PSMB7, ERCC3, NUDT1, MCM7, IMPA1,
JUP, EHMT1, H4C6, TNRC6B, GANAB, SRP9, COPB1, CAVIN1, NOC2L, DHX57, BZW2, ATP2A3, MCC, KHSRP, SEPTIN7, DLD, KAT2A, LAMB2, TSLIG3A, XRN1, TUBGCP2, BRIX1, COPA, PSMD4, EML4,
ZC2HC1A, EXOC2, CCT7, GYS1, PCF11, PSME3, SNUPN, MED25, INTS6, SNRNP40, RPS8, NDUFS1, DOCK5, TIA1, DAP3, PFN1, NSMAF, NUCLEOLIN, DCD, AP2A1, UBA5, KRT10, NSF, KRT77, COXFA4,
TARDBP, FLII, ACLY, EDC4, MED13L, CLINT1, MCM6, YAE1, LSM14A, HNRNPUL2, PIK3R4, ZNF281, ARCN1, TSR2, RBM27, DSC1, TCF7L2, MED23, H2BC21, KIF21A, ADRM1, ILF2, PAXIP1, KTN1, CNOT10,
RCC2, PRKCZ, FAU, CAPRIN1, ENOX2, CDC27, XIRP1, COPG2, RFC4, XRCC6, CALCOCO2, RBM17, TUBB1, TRA2B, NFATC2IP, DIMT1, FAM120A, DHX33, PEG3, SMARCA1, PWP1, WBP2, AKAP8, HSPA12A, HACD3,
SIN3A, YWHAG, RPL36, NDUFA5, SEC24A, F8, INTS1, IDH3B, ACTL6A, BLM, ALKBH2, POLR3F, IK, GRWD1, XPC, SUN2, RBM15, MED12, OBI1, NIPBL, P4HA1, PDPK1, LDHA, DYNC1I2, SEH1L,
CHD6, IQGAP2, NIPSNAP1, PABPC4, RPL27A, CGGBP1, NAT10, SIRT7, MUTYH, MYO6, DNAAF4, DUT, PKM, CSK, RPL15, CDK9, RPL23A, HNRNPA3, POLR2F, LMNA, CSTF1, LGMN, H2BC1, XRCC1, RAB13,
TANC2, SRP19, CCNT1, PPL, U2AF2, NRG1, GULP1, NOTCH3, CTSA, TUFM, CSNK2A1, MAPKAP1, HNRNPK, AIRE, KIF11, KPNB1, CAMK1D, PRPF8, RPS6KA1, DNAJA1, CDK17, DPF2, BEND5, TBL1XR1, RAB3GAP2,
ATM, IKBKE, MYH2, DMAP1, SHROOM3, RBM12B, RBSN, GTF3C1, FLCN, TWF1, POLR1D, PSMA6, BRD8, HIP1R, PTGES2, GCN1, CDK8, KRT71, CPSF7, SFI1, RXRB, NQO2, COPS5, RBM7, GEMIN4,
MBD3, DAZAP1, TRIM25, PHB1, EXOSC6, NFKB2, ANXA7, IQCB1, PPP2R1A, RPL21, AHCY, H1-10, ZC3H11A, FLG2, PELP1, IDH3G, CDC73, RARS1, KLHL12, SIK3, TUBGCP3, SGPL1, DNAJA3, ATAD2, SNRNP70,
SRRM1, SUPT16H, PRDX2, DKC1, ALDH18A1, GMPPA, SIK2, MPHOSPH10, THAP11, GEMIN5, LONP1, GTF2I, NCAPD2, DDX1, ADD1, WRN, MAGOH, CELF2, MARK4, EXOSC7, CPSF2, SUB1, EPB41L2, USP24, TTC27,
FAM110B, API5, VPS36, DNAJB11, KMT2D, COPS6, PSMB5, E2F3, H2AC6, RRS1, PATL1, CAND1, TRIM21, SMCHD1, DHX9, PUM2, DGAT2L7P, CDKN2AIP, KRT6A, PECR, TRMT1L, NUDT16L1, SLC25A3, CELF1, KRT75,
PSMC6, LRRC59, ARL1, RPL22, PMS1, PSMD3, TNPO1, MAP7, NUDT21, PPP1CC, EIF3F, HP1BP3, POP5, RAVER1, EEF2, GTF2E2, PRPF40A, EHD1, ELP1, MRPS22, POLRMT, SMU1, MCCC2, NUP98, RPL4,
ERLIN2, DCLRE1B, THRAP3, GSPT1, TRMT61A, RPS9, VASP, GMPS, CHD1L, WDR18, RBM12, SNRNP200, GAPDH, DNAJC9, STRAP, MED27, RO60, MED18, LARP1, HDAC6, ECT2, RBM3, HSD17B10, ELOC, MTAP,
DSG1, BDH1, SEPTIN9, RAD50, NOP56, H1-2, PSMC5, MAP1B, NUF2, BUD23, PIGK, CPSF6, RBM42, ARFIP1, TAF9, INTS12, CDK3, RPL5, DDX23, RBM19, ITGB1, SF3A1, MAPK8, SRSF6, COPB2,
PSME4, DIDO1, RPS23, HUS1, RPS16, RPL31, CCDC9, SYMPK, PRRC2A, ARAP1, HKDC1, TUBA1C, PRH2, PAXBP1, USO1, LRPPRC, RPF2, CAMK2D, PRKAG1, HNF1A, SLC25A10, KRT17, CTNNA1, TSLIG3B, RPL28,
KPNA2, SAFB, USP7, FOXK2, PRKACA, PPP6C, ATP5F1A, NMT1, QARS, DDX39B, TUBGCP4, SUMO2, PBXIP1, MARCKSL1, RPS26, BZW1, PARVA, LARP4B, HSPD1, CSNK1D, TNK1, MOV10, TTK, TRIM41, EWSR1,
MARK2, HNRNPAB, MED20, RAD1, KLHL40, RPL37, ABCD3, NXF1, PKP3, DDX46, SNRPB, AUH, LMNB1, TPR, KRT13, SLC25A42, LMNB2, FBXO22, PHGDH, ANAPC7, RPA2, KBTBD6, RAE1, RPS14, REPIN1,
MPG, KTI12, NCAPH, RPN2, BID, MLF2, DEK, HHIP, DDX39A, RPS28, HSPA4L, VIM, PRKAB2, CCT2, MYC, APTX, CWC15, NUP107, EIF3B, SUCLG1, RPS7, AP2B1, DHCR7, RPL30, RPS4Y2,
STK3, SREK1, YWHAB, TSG101, ENO2, HNRNPA2B1, STIP1, SCD, SQSTM1, PCBD1, EPPK1, RNASEH1, MAPK14, CMAS, KIFBP, NACC1, FLNB, DSP, SAMHD1, PSMD13, KARS1, GTF3C4, GMDS, RCOR2, UBD,
PRKCSH, SUPT5H, DYNC1LI1, CNOT12, KRT4, SAFB2, IGF2BP1, LUC7L, NME1, CAMK2G, SEC23B, CEPT1, RPL32, UBE2M, TP53BP1, PDLIM7, HSPA9, ZCCHC8, BCAP31, FTSJ3, TRAP1, HMGA1, NIP7, SMARCD1, SOX9,
GPN3, ARG1, RPS6KA4, PCNA, EIF3C, NUP133, INTS8, HSP90AB2P, SON, TFG, UBE3C, RSL1D1, LAS1L, UTP6, APC, PDCD7, PLOD1, ORC2, AKAP8L, DECR2, AHNAK, RRBP1, MYO9A, KANK2, PSMC2,
MGME1, MTA2, THOC2, FBXW8, ERI1, IPO4, LENG9, ELAVL1, COA6, DDX52, LSM7, HDLBP, HSPA4, DENND3, ACTA2, CAMKK2, KIFC1, RPS15A, UBE2Q1, MYBBP1A, HSPB1, NSUN2, DDB2, YWHAH, GRIA4,
RPS3, FBXW7, RUVBL2, POLG2, ENKD1, CDC42EP1, PTPN14, CCT6A, NEDD8, UBE2N, WAPL, PABPN1, ZC3HAV1L, BCL7C, RANBP9, LIMS1, CCN1, TMLHE, UTP18, STK10, AFG3L2, NPM1, ACOT8, NEK9, CLTC,
CIZ1, PSMD6, KPNA4, PTK2B, NR2F2, RPL12, SRSF2, FHOD1, UBR2, GOLGB1, RPS13, MAP2, PCMTD2, ALYREF, HSD17B12, NOP2, EXOC3, PKN2, DLST, CUL1, SCAF11, KRT19, ARHGEF2, TAF15, CCT5,
RPLP1, TBK1, PSMB3, RPL24, GATAD2A, CHD7, FER, DPY30, INTS3, RPL38, HDAC1, DIAPH1, AURKB, HNRNPH1, RPL13, TUBB3, IRS4, ADNP, STAU1, NSUN5, MCM5, KRT8, HDAC11, ABCB7, BMP2K,
OGT, DDX20, CPSF1, HIGD1A, BRD2, PRKAB1, MDN1, MTA3, CLP1, SSBP1, SRPX, DARS1, MAP1A, SACK1D, TUBA3C, SLC25A13, ALDH1B1, AIFM1, POLR3E, A1CF, NOL8, NUP214, TRRAP, RB1CC1, MDH2,
RAF1, PSMA7, TRIP12, CHTOP, SCN3A, CDK19, TPX2, SLC27A4, NFKB1, LSM6, YBEY, EP300, PARP2, GCDH, MLEC, MAP2K4, MAX, NUP153, BCKDHA, NUP37, DDB1, APBB1IP, CHMP2A, TIMM50, NELFCD,
TMEM214, PUS7, PKN1, EPB41L3, DHX30, FYCO1, TBC1D15, CCAR1, ATF2, KYAT3, EBNA1BP2, CCT4, DLAT, RPS6KA6, TUBG1, RPS10, BAG2, PRKCD, MED4, MED14, DNAJC7, HTATSF1, IPO13, C8orf33, SYNE2,
CAMSAP2, DRG1, ARHGEF17, SMARCAL1, RALY, PRPF31, TP53, ACACA, ARF5, KRT6C, EXOC4, HSPH1, RPLP0, PSTPIP2, SDHA, METTL13, FERMT1, LGALS3BP, AGO1, UBB, TFAM, PCBP2, FEN1, MLKL, PSIP1,
CTTN, HYOU1, DHX8, BABAM1, CPSF3, DDX3X, EXOC1, TMOD3, AGO2, DDX19A, PMS2, UBN1, PDCD11, PSMA5, EIF3G, MLH1, RNF32-DT, SMARCB1, PLRG1, TMEM33, SF3B1, PCM1, MAP2K2, NUP88, CLTCL1,
PML, HSP90B1, AIMP1, SSUH2, ZNF638, TNIK, MYH9, SP1, CHD8, KEAP1, DOCK8, RBM15B, RPL37A, NKRF, COPS3, XPO1, CDC14A, RBMS1, LRRFIP2, CNOT1, BRD7, EIF3I, RPS24, ANAPC1, TXN,
EIF5A2, PRMT1, IQGAP3, RING1, PDCD6IP, HSPA1B, DNM2, PSMD2, NOLC1, ERCC1, IPO9, IGF2BP3, AHCTF1, C19orf53, MRPS9, HSPE1, MED6, MOGS, CLPB, SMC3, POLR3D, OXSR1, DDOST, MED15, EFTUD2,
NEK1, NUP155, SYNCRIP, AGO3, PSMC1, FRG1, PBRM1, RPL36A, STAG2, RPS18, RBM39, EIF3H, RPS2, RPL19, COBLL1, PNN, BUB3, PDCD6, WDR33, DDX54, SLK, LSM2, HSPA6, RBBP7, WDR5,
HNRNPLL, POU2F1, CALR, CAPZA1, TEX10, EXOSC9, ROCK2, EIF4H, SLIRP, RPS12, EXOSC10, FBL, DDX19B, HMGB1, PAK4, BBS9, BARD1, CSDE1, EXOSC1, ZMAT5, HNRNPU, AFG2B, POLR2G, SEC31B, CAPG,
VPS33A, MED28, RCOR1, PDHB, ACADS, RPS21, MAGEE2, EEF1A1, ARID3B, XRN2, GTPBP4, MAP2K3, THOC1, CHTF18, CKB, VIPAS39, TRMT6, MED11, SMARCAD1, SQOR, HNRNPA1, ACTR1A, POLR2B, NUP85, KDM1A,
DDX42, DHX15, LMO7, RBMX, SNRPD3, MED13, RFC2, CCNB1, DUS3L, LSM1, CHCHD1, KRT24, SF3A3, RBMXL2, HSP90AA1, MACF1, TEFM, SRSF11, TFIP11, PPM1D, ANXA2, SDAD1, NOB1, NUP210, DNAJC10,
POGZ, RBM12B-AS1, CPNE3, ATG3, CTCF, EXOSC2, NONO, GTPBP2, MED16, ERI2, KHDRBS1, TBKBP1, ATP5F1B, PRPF39, MAP3K11, CLSPN, RTRAF, PPP2R2B, GPAM, ZMYM2, SLC25A12, TNXB, MAP7D1, DIAPH3, SNRPE,
MYO5C, NUAK1, PFKM, CTNND1, SND1, POLR2J, RPS6KB2, RANBP6, MPO, CAD, PSMC4, CARD10, DTYMK, VPS33B, KCNH2, ZC3H15, LAGE3, MRPS34, RNMT, MED30, MED31, H2BC17, SRSF4, MED24, PSMA4,
MED8, RPL14, FLNA, LSM14B, H1-0, TNK2, KRT14, PLOD3, MVP, DDX6, SART1, TRMT112, MAP1LC3A, YBX1, RPS20, RPL17, KPNA1, CHERP, ZNF787, CKAP5, BCAS2, EIF5B, PIM1, ECPAS, EIF4G1,
ARF4, PRKDC, FUBP3, MYO1B, HAT1, ACTR2, SCAF8, YBX3, MED7, POLR3C, TUBB4B, TAF5L, CAMSAP3, HNRNPUL1, SMARCA2, SYNE1, MPP2, XRCC5, EIF2S1, POLR2D, HLA-B, XRCC4, EMG1, MAP2K7, EIF3D,
GNL3, RPS3A, ERAL1, CSNK2A2, CALU, MED10, PRPF38B, RCBTB1, IGF2BP2, ATP5MF, KRT27, PSMB1, DNAJB6, LTV1, STBD1, SNX12, TOPBP1, SPATS2L, IPO5, GTF2B, PPP2R1B, RPL10A, CUL3, PCLO, GSN,
KRT15, H2AC4, UPF1, EIF4G2, DDX18, HEATR1, CRCP, SURF4, ARHGEF1, YWHAE, RBM14, RBBP4, CDC23, EMD, SSR4, BUB1B, DDX24, MYO9B, PSMD12, PPFIA1, NIPSNAP2, CCT8, LRRC1, GNAS, TMED9,
SLIT2, POFUT2, ASF1A, VPS51, OTUD4, USP10, CCDC59, ALPI, EIF2S2, H1-5, VRK1, EXOC5, NUMA1, RANGAP1, FUBP1, NAA38, RPL35A, POLR2C, SMN2, PSMC3, POLB, ANP32A, POLR3A, PRDX6, HNRNPDL,
TPI1, HMGB2, UCHL5, ACTN4, EXOSC5, TCERG1, G3BP1, SRSF3, U2AF1, TUBA3E, SRSF5, RIF1, CNBP, PFKP, NUP205, EPS8L2, PCNT, SMC1A, CDC20, NDUFS3, XPO6, USP48, TRIM23, H2AZ2, ZBTB7C,
RPL26L1, G3BP2, DDX3Y, GPRC5A, RPL18, TAOK1, TMED2, YEATS4, WIZ, PRCC, RNF130, ANAPC2, INTS13, HIRA, SDHB, PSMA3, RHOT2, NFIC, YWHAZ, UNC80, CSTF3, SLC25A1, SFPQ, DDR1, TUBB,
PICALM, IDS, HDAC2, CHD4, SYK, HPRT1, MED17, SFMBT1, IMPDH2, DECR1, CBR3, PGAP1, SLC2A1, PHF5A, SPTBN1, PDXK, KRT5, PPP2CA, LIN28B, SMARCA5, CPSF4, EIF4A1, H3-3A, EIF3L, YTHDF2,
DNAJB2, SERBP1, BRD4, HMGB3, AAK1, ATP5F1C, CDK1, KIF27, SSRP1, DNM1L, NR2F6, MCM2, POLR3B, PRDX3, CPT1A, RASSF5, FANCD2, DDX55, MED1, WDR74, ARID3A, GAR1, EIF3E, SF3B3, RAD9A,
IDH3A, SPR, HNRNPD, RNGTT, AZI2, CSNK1E, RPS4Y1, RAMAC, FYTTD1, NUP93, PES1, PAK1, RAD23B, RPL7, RPS11, SENP3, SRRT, MMS19, RAD23A, TOX4, HNRNPC, EXOC7, DYNC1H1, BACH1, PLEC,
GSK3A, RHOT1, TNFAIP2, ZNF326, YTHDC2, SEC23A, SNRPG, XPOT, ILF3, HIC2, BAG4, PRKAA1, HRNR, PPAN, KANSL1, SRP72, RPA1, FASN, ZC3HC1, NCOA5, PMM1, U2SURP, DNTTIP2, PLK1, GEMIN2,
EIF2D, NFAT5, TMTC2, ETV6, SNRNP48, CBS, XAB2, MRPS23, PUM1, SF3B2, SF3B4, DYNC1LI2, CTPS1, GTF3C5, HLTF, DCTN1, PRPF6, EP400, SEC24B, PELO, RFC1, RPL35, BRCA1, EIF4A3, RNPS1,
IRAK1, CDC16, CASP4, LRWD1, AGPAT5, POLG, PRDX1, RIOK1, TEX15, ZBED4, GSTP1, RPS5, THAP1, PSMB4, RACK1, C1QBP, SNX2, MARK3, MAD1L1, H3-4, TRIM33, AXIN1, IARS1, BUB1, UBE2S,
YY1, H2BC13, TLN2, GART, PSMA1, TRIP13, PDIA4, CFL1, MED26, TLN1, RECQL, CTNNB1, PCBP1, OLA1, MARCKS, HNRNPH3, NCOR2, ARFGEF2, GEMIN6, GSDME, TOP2A, CDC5L, CSTB, POLE, EHD4,
ASAH1, SNRPA, ASS1, ZC3H4, PABPC1, SRP68, EIF4A2, PSMA2, NOA1, PARVB, FNIP1, TENT4A, PPP6R1, COPG1, RBBP6, AASS, HSPA7, LAD1, GUF1, RPS27L, TANK, CHD3, GTPBP1, RPS6KA3, SKP1,
ANXA1, RRP12, GFAP, BAZ1A, PIMREG
